GO term: quinolinate catabolic process
Species: Arabidopsis thaliana
Database: Gene Ontology annotations
Description: The chemical reactions and pathways resulting in the breakdown of quinolinate, the anion of quinolinic acid, also known as 2,3-pyridinedicarboxylic acid.
Identifier: GO:0034213
Synonyms: quinolinate breakdown; quinolinate catabolism; quinolinate degradation
Parent terms: is a dicarboxylic acid catabolic process; is a quinolinate metabolic process; is a pyridine-containing compound catabolic process
Aspect: biological process
Evidence codes: IBA biological aspect of ancestor

Genes annotated directly (1):
- QPT (quinolinate phoshoribosyltransferase): involved in, IBA
